# Micrognathism

Organism: Rattus norvegicus
Source: Rat Genome Database disease ontology annotations
Evidence codes: ISO sequence orthology

Abnormally small jaw.

Genes annotated directly (145):
- Wdr45 (WD repeat domain 45): ISO from ClinVar PMID:23176820
- Nfib (nuclear factor I/B): ISO from ClinVar PMID:25741868
- Nfkb2 (nuclear factor kappa B subunit 2): ISO from ClinVar PMID:25741868
- Tubb2b (tubulin, beta 2B class IIb): ISO from ClinVar PMID:22591407
- Snrpb (small nuclear ribonucleoprotein polypeptides B and B1): ISO from ClinVar PMID:25047197
- Scn1a (sodium voltage-gated channel alpha subunit 1): ISO from ClinVar PMID:25741868
- Dyrk1a (dual specificity tyrosine phosphorylation regulated kinase 1A): ISO from ClinVar PMID:25741868
- Fgfr2 (fibroblast growth factor receptor 2): ISO from ClinVar PMID:12884424
- Fat4 (FAT atypical cadherin 4): ISO from ClinVar PMID:25741868
- Lrpprc (leucine-rich pentatricopeptide repeat containing): ISO from ClinVar PMID:25741868
- Puf60 (poly-U binding splicing factor 60): ISO from ClinVar PMID:18059478
- Apc (APC regulator of WNT signaling pathway): ISO from ClinVar PMID:17963004
- Gli3 (GLI family zinc finger 3): ISO from ClinVar PMID:15739154
- Crebbp (CREB binding lysine acetyltransferase): ISO from ClinVar PMID:18414213
- Abcc9 (ATP binding cassette subfamily C member 9): ISO from ClinVar PMID:22608503
- Col1a1 (collagen type I alpha 1 chain): ISO from ClinVar PMID:25741868
- Rlim (ring finger protein, LIM domain interacting): ISO from ClinVar PMID:25741868
- H1f4 (H1.4 linker histone, cluster member): ISO from ClinVar PMID:23945933
- Npc1 (NPC intracellular cholesterol transporter 1): ISO from ClinVar PMID:28492532
- Bmpr2 (bone morphogenetic protein receptor type 2): ISO from ClinVar PMID:18321866
- Dhcr24 (24-dehydrocholesterol reductase): ISO from ClinVar PMID:25741868
- Col2a1 (collagen type II alpha 1 chain): ISO from ClinVar PMID:10353778
- Pitx2 (paired-like homeodomain 2): ISO from ClinVar PMID:28492532
- Rad21 (RAD21 cohesin complex component): ISO from ClinVar PMID:25741868
- Tgds (TDP-glucose 4,6-dehydratase): ISO from ClinVar PMID:25480037
- Coq8a (coenzyme Q8A): ISO from ClinVar PMID:25741868
- Gria3 (glutamate ionotropic receptor AMPA type subunit 3): ISO from ClinVar PMID:20716669
- Rps6ka3 (ribosomal protein S6 kinase A3): ISO from ClinVar PMID:16199547
- Kmt2a (lysine methyltransferase 2A): ISO from ClinVar PMID:28492532
- Pogz (pogo transposable element derived with ZNF domain): ISO from ClinVar PMID:25741868
- Ddx3x (DEAD-box helicase 3, X-linked): ISO from ClinVar PMID:22722829
- Traf7 (TNF receptor associated factor 7): ISO from ClinVar PMID:25741868
- Satb2 (SATB homeobox 2): ISO from ClinVar PMID:23788249
- Cacna1a (calcium voltage-gated channel subunit alpha1 A): ISO from ClinVar PMID:11439943
- Arid1a (AT-rich interaction domain 1A): ISO from ClinVar PMID:23097632
- Cftr (CF transmembrane conductance regulator): ISO from ClinVar PMID:11168024
- Cited2 (Cbp/p300 interacting transactivator with ED-rich tail 2): ISO from ClinVar PMID:25741868
- Braf (B-Raf proto-oncogene, serine/threonine kinase): ISO from ClinVar PMID:17704260
- Psmc5 (proteasome 26S subunit, ATPase 5): ISO from ClinVar PMID:25741868
- Piezo2 (piezo-type mechanosensitive ion channel component 2): ISO from ClinVar PMID:25741868
- Chd7 (chromodomain helicase DNA binding protein 7): ISO from ClinVar PMID:17684005
- Sgta (small glutamine rich tetratricopeptide repeat co-chaperone alpha): ISO from ClinVar PMID:25741868
- Fbn1 (fibrillin 1): ISO from ClinVar PMID:11826022
- Col3a1 (collagen type III alpha 1 chain): ISO from ClinVar PMID:19344236
- Sptan1 (spectrin, alpha, non-erythrocytic 1): ISO from ClinVar PMID:25741868
- Samd9 (sterile alpha motif domain containing 9): ISO from ClinVar PMID:25741868
- Zfx (zinc finger protein X-linked): ISO from ClinVar PMID:25741868
- Auts2 (activator of transcription and developmental regulator AUTS2): ISO from ClinVar PMID:25205402
- Slc25a1 (solute carrier family 25 member 1): ISO from ClinVar PMID:23393310
- Tcf20 (transcription factor 20): ISO from ClinVar PMID:25741868
- Dync2i1 (dynein 2 intermediate chain 1): ISO from ClinVar PMID:25741868
- Eftud2 (elongation factor Tu GTP binding domain containing 2): ISO from ClinVar PMID:25741868
- Sos1 (SOS Ras/Rac guanine nucleotide exchange factor 1): ISO from ClinVar PMID:17143285
- Ctsk (cathepsin K): ISO from ClinVar PMID:10074491
- Myh6 (myosin heavy chain 6): ISO from ClinVar PMID:25741868
- Alg8 (ALG8, alpha-1,3-glucosyltransferase): ISO from ClinVar PMID:23806237
- Tyr (tyrosinase): ISO from ClinVar PMID:13680365
- Herc2 (HECT and RLD domain containing E3 ubiquitin protein ligase 2): ISO from ClinVar PMID:25741868
- Kat6a (lysine acetyltransferase 6A): ISO from ClinVar PMID:17374998
- Ube3b (ubiquitin protein ligase E3B): ISO from ClinVar PMID:25741868
- Mecp2 (methyl CpG binding protein 2): ISO from ClinVar PMID:11007980
- Atp13a2 (ATPase cation transporting 13A2): ISO from ClinVar PMID:25741868
- Evc (EvC ciliary complex subunit 1): ISO from ClinVar PMID:25741868
- Foxp1 (forkhead box P1): ISO from ClinVar PMID:28492532
- Magel2 (MAGE family member L2): ISO from ClinVar PMID:25473036
- Nono (non-POU domain containing, octamer-binding): ISO from ClinVar PMID:25741868
- Ercc2 (ERCC excision repair 2, TFIIH core complex helicase subunit): ISO from ClinVar PMID:25741868
- Trpm4 (transient receptor potential cation channel, subfamily M, member 4): ISO from ClinVar PMID:21887725
- Cdk13 (cyclin-dependent kinase 13): ISO from ClinVar PMID:25741868
- Cep120 (centrosomal protein 120): ISO from ClinVar PMID:25251415
- C2cd3 (C2 domain containing 3 centriole elongation regulator): ISO from ClinVar PMID:25741868
- Thoc6 (THO complex subunit 6): ISO from ClinVar PMID:18414213
- Sbds (Sbds, ribosome maturation factor): ISO from ClinVar PMID:12496757
- Cit (citron rho-interacting serine/threonine kinase): ISO from ClinVar PMID:25741868
- Flna (filamin A): ISO from ClinVar PMID:25741868
- Huwe1 (HECT, UBA and WWE domain containing E3 ubiquitin protein ligase 1): ISO from ClinVar PMID:25741868
- Piga (phosphatidylinositol glycan anchor biosynthesis, class A): ISO from ClinVar PMID:25741868
- Tuba1a (tubulin, alpha 1A): ISO from ClinVar PMID:20466733
- Inpp5e (inositol polyphosphate-5-phosphatase E): ISO from ClinVar PMID:15786477
- Mettl23 (methyltransferase 23, arginine): ISO from ClinVar PMID:25741868
- Phf6 (PHD finger protein 6): ISO from ClinVar PMID:12415272
- Trio (trio Rho guanine nucleotide exchange factor): ISO from ClinVar PMID:25741868
- Map3k7 (mitogen activated protein kinase kinase kinase 7): ISO from ClinVar PMID:25741868
- Hcfc1 (host cell factor C1): ISO from ClinVar PMID:28492532
- Commd8 (COMM domain containing 8): ISO from ClinVar PMID:25741868
- Dync2h1 (dynein cytoplasmic 2 heavy chain 1): ISO from ClinVar PMID:25741868
- Ercc6 (ERCC excision repair 6, chromatin remodeling factor): ISO from ClinVar PMID:18628313
- Arx (aristaless related homeobox): ISO from ClinVar PMID:25741868
- Lrp2 (LDL receptor related protein 2): ISO from ClinVar PMID:25158045
- Rab5c (RAB5C, member RAS oncogene family): ISO from ClinVar PMID:25741868
- Nuf2 (NUF2 component of NDC80 kinetochore complex): ISO from ClinVar PMID:25741868
- Sim1 (SIM bHLH transcription factor 1): ISO from ClinVar PMID:25741868
- Grin1 (glutamate ionotropic receptor NMDA type subunit 1): ISO from ClinVar PMID:25741868
- Med12 (mediator complex subunit 12): ISO from ClinVar PMID:25741868
- Col11a1 (collagen type XI alpha 1 chain): ISO from ClinVar PMID:25741868
- Slc2a10 (solute carrier family 2 member 10): ISO from ClinVar PMID:16550171
- Rybp (RING1 and YY1 binding protein): ISO from ClinVar PMID:25741868
- Kynu (kynureninase): ISO from ClinVar PMID:25741868
- Arid1b (AT-rich interaction domain 1B): ISO from ClinVar PMID:10361086
- Fgfr1 (Fibroblast growth factor receptor 1): ISO from ClinVar PMID:10861678
- Flnb (filamin B): ISO from ClinVar PMID:16752402
- Zc4h2 (zinc finger C4H2-type containing): ISO from ClinVar PMID:25741868
- Notch2 (notch receptor 2): ISO from ClinVar PMID:25741868
- Cacna1e (calcium voltage-gated channel subunit alpha1 E): ISO from ClinVar PMID:17660294
- Nbas (NBAS subunit of NRZ tethering complex): ISO from ClinVar PMID:25741868
- Nsd1 (nuclear receptor binding SET domain protein 1): ISO from ClinVar PMID:18414213
- Foxg1 (forkhead box G1): ISO from ClinVar PMID:28492532
- Nipbl (NIPBL, cohesin loading factor): ISO from ClinVar PMID:15146185
- Asxl1 (ASXL transcriptional regulator 1): ISO from ClinVar PMID:25741868
- Nog (noggin): ISO PMID:20645637
- Asxl3 (ASXL transcriptional regulator 3): ISO from ClinVar PMID:25741868
- Sox11 (SRY-box transcription factor 11): ISO from ClinVar PMID:25741868
- Klhl7 (kelch-like family member 7): ISO from ClinVar PMID:25741868
- Kcnt1 (potassium sodium-activated channel subfamily T member 1): ISO from ClinVar PMID:25741868
- Chd2 (chromodomain helicase DNA binding protein 2): ISO from ClinVar PMID:25741868
- Kcnv2 (potassium voltage-gated channel modifier subfamily V member 2): ISO from ClinVar PMID:17896311
- Pold1 (DNA polymerase delta 1, catalytic subunit): ISO from ClinVar PMID:25741868
- Ep300 (EP300 lysine acetyltransferase): ISO from ClinVar PMID:25741868
- Pus7 (pseudouridine synthase 7): ISO from ClinVar PMID:25741868
- Sf3b4 (splicing factor 3B subunit 4): ISO from ClinVar PMID:22541558
- Scn2a (sodium voltage-gated channel alpha subunit 2): ISO from ClinVar PMID:25741868
- Nup188 (nucleoporin 188): ISO from ClinVar PMID:25741868
- Col4a5 (collagen type IV alpha 5 chain): ISO from ClinVar PMID:12028435
- Sox9 (SRY-box transcription factor 9): ISO from ClinVar PMID:25741868
- Chd4 (chromodomain helicase DNA binding protein 4): ISO from ClinVar PMID:25741868
- Ddc (dopa decarboxylase): ISO from ClinVar PMID:25001633
- Tpm3 (tropomyosin 3): ISO from ClinVar PMID:25741868
- Ttn (titin): ISO from ClinVar PMID:17576681
- Tlk2 (tousled-like kinase 2): ISO from ClinVar PMID:25741868
- Pafah1b1 (platelet-activating factor acetylhydrolase 1b, regulatory subunit 1): ISO from ClinVar PMID:11115846
- Plcb4 (phospholipase C, beta 4): ISO from ClinVar PMID:25741868
- Zeb2 (zinc finger E-box binding homeobox 2): ISO from ClinVar PMID:25741868
- Dync1h1 (dynein cytoplasmic 1 heavy chain 1): ISO from ClinVar PMID:25741868
- Tnfrsf13b (TNF receptor superfamily member 13B): ISO from ClinVar PMID:16007086
- Tp63 (tumor protein p63): ISO from ClinVar PMID:10535733
- Irf2bpl (interferon regulatory factor 2 binding protein-like): ISO from ClinVar PMID:25741868
- Kmt2d (lysine methyltransferase 2D): ISO from ClinVar PMID:25741868
- Mymk (myomaker, myoblast fusion factor): ISO from ClinVar PMID:25741868
- Lemd2 (LEM domain nuclear envelope protein 2): ISO from ClinVar PMID:25741868
- Tcof1 (treacle ribosome biogenesis factor 1): ISO from ClinVar PMID:28492532
- Bptf (bromodomain PHD finger transcription factor): ISO from ClinVar PMID:28942966
- Mafb (MAF bZIP transcription factor B): ISO from ClinVar PMID:25741868
- Pgap2 (post-GPI attachment to proteins 2): ISO from ClinVar PMID:25741868
- Wdr44 (WD repeat domain 44): ISO from ClinVar PMID:25741868
- Ski (Ski proto-oncogene): ISO from ClinVar PMID:19114989

Genes annotated directly: ISO from ClinVar (19):
- Ahdc1 (AT hook, DNA binding motif, containing 1)
- Ankrd11 (ankyrin repeat domain 11)
- Baz2b (bromodomain adjacent to zinc finger domain, 2B)
- Brpf1 (bromodomain and PHD finger containing, 1)
- Cask (calcium/calmodulin dependent serine protein kinase)
- Cbl (Cbl proto-oncogene)
- Cep63 (centrosomal protein 63)
- Ctcf (CCCTC-binding factor)
- Deaf1 (DEAF1 transcription factor)
- Hdac8 (histone deacetylase 8)
- Kcnk9 (potassium two pore domain channel subfamily K member 9)
- Med13l (mediator complex subunit 13L)
- Mto1 (mitochondrial tRNA translation optimization 1)
- Nfix (nuclear factor I X)
- Nmnat2 (nicotinamide nucleotide adenylyltransferase 2)
- Pcnt (pericentrin)
- Smarcc2 (SWI/SNF related BAF chromatin remodeling complex subunit C2)
- Smc1a (structural maintenance of chromosomes 1A)
- Unc80 (unc-80 subunit of NALCN channel complex)

Further genes annotated to more specific terms (36):
Arid2, Arsl, Bicra, Bmp5, Ccm2, Cdc45, Cdc6, Cdt1, Dhodh, Donson, Dpf2, Fbxw4, Fig4, Gigyf1, Gins3, Gmnn, Igbp1, Ints1, Kdm8, Manf, Mcm3, Mcm5, Mcm7, Orc1, Orc4,
Orc6, Pdcd10, Plin4, Smarca2, Smarca4, Smarcb1, Smarcd1, Smarce1, Sox4, Szt2, Vac14

Identifier: DOID:9005616
Synonyms: Congenital Micrognathia; Congenital Micrognathism; Mandibular Micrognathia; Mandibular Micrognathism; Micrognathia
Parent terms: is a Jaw Abnormalities
Child terms with annotated genes: Meier-Gorlin syndrome (15); Yunis-Varon syndrome (2); cerebral cavernous malformation 2 (1); cerebral cavernous malformation 3 (1); corpus callosum agenesis-intellectual disability-coloboma-micrognathia syndrome (1); split hand-foot malformation 3 (1); cerebrocostomandibular syndrome (2); postaxial acrofacial dysostosis (1); Coffin-Siris syndrome (18)
